Organism: Mus musculus
Source: Gene Ontology annotations
Aspect: biological process
Evidence codes: IDA direct assay; IEA electronic annotation; IGI genetic interaction; IMP mutant phenotype; TAS traceable author statement

Genes annotated directly (33):
- Ccl21a (C-C motif chemokine ligand 21 (serine)): acts upstream of or within, IMP PMID:12732660
- Ccr7 (C-C motif chemokine receptor 7): involved in, TAS PMID:12732660
- Cd248 (CD248 antigen, endosialin): acts upstream of or within, IMP PMID:20432232
- Cd2ap (CD2-associated protein): acts upstream of or within, IMP PMID:24218450
- Cxcl13 (C-X-C motif chemokine ligand 13): acts upstream of or within, IMP PMID:12732660 | involved in, IDA PMID:19783990
- Cxcr5 (C-X-C motif chemokine receptor 5): acts upstream of or within, IMP PMID:12732660 | involved in, IEA
- Fadd (Fas associated via death domain): involved in, IGI with Ripk3 PMID:21876153
- Flt3 (FMS-like tyrosine kinase 3): acts upstream of or within, IMP PMID:20457904
- Id2 (inhibitor of DNA binding 2): acts upstream of or within, TAS PMID:10687308
- Ikzf1 (IKAROS family zinc finger 1): acts upstream of or within, IMP PMID:7923373
- Il15 (interleukin 15): acts upstream of or within, IMP PMID:10704459
- Il7r (interleukin 7 receptor): acts upstream of or within, IMP PMID:12732660
- Jak3 (Janus kinase 3): acts upstream of or within, TAS PMID:10687308
- Lta (lymphotoxin A): acts upstream of or within, IMP PMID:10415063; IMP PMID:7636227; IMP PMID:8171322; IMP PMID:9368616; 1 more
- Ltb (lymphotoxin B): acts upstream of or within, IMP PMID:9133428; IMP PMID:9256477
- Ltbr (lymphotoxin B receptor): acts upstream of or within, TAS PMID:10415063
- Nfkb1 (nuclear factor of kappa light polypeptide gene enhancer in B cells 1, p105): acts upstream of or within, TAS PMID:10687308 | involved in, IEA
- Nfkb2 (nuclear factor of kappa light polypeptide gene enhancer in B cells 2, p49/p100): acts upstream of or within, TAS PMID:10687308 | involved in, IEA
- Nkx2-3 (NK2 homeobox 3): acts upstream of or within, IMP (results in development of lymph node) PMID:10790368; IMP (results in development of lymph node) PMID:10926756
- Pdpn (podoplanin): involved in, IMP PMID:25347465
- Polb (polymerase (DNA directed), beta): acts upstream of or within, IMP PMID:24388753
- Rc3h1 (RING CCCH (C3H) domains 1): acts upstream of or within, IGI with Rc3h2 PMID:23583643 | involved in, IEA
- Rc3h2 (ring finger and CCCH-type zinc finger domains 2): acts upstream of or within, IGI with Rc3h1 PMID:23583643 | involved in, IEA
- Rcbtb2 (regulator of chromosome condensation (RCC1) and BTB (POZ) domain containing protein 2): acts upstream of or within, IMP PMID:26291700
- Ripk3 (receptor-interacting serine-threonine kinase 3): involved in, IGI with Fadd PMID:21876153
- Rorc (RAR-related orphan receptor gamma): acts upstream of or within, IMP PMID:14691482 | involved in, IMP PMID:14691482
- Spns2 (SPNS lysolipid transporter 2, sphingosine-1-phosphate): acts upstream of or within, IMP PMID:23180825
- Tgfb1 (transforming growth factor, beta 1): acts upstream of or within, IMP PMID:1436033
- Tlx1 (T cell leukemia, homeobox 1): acts upstream of or within, TAS PMID:10687308
- Tnfrsf11a (tumor necrosis factor receptor superfamily, member 11a, NFKB activator): acts upstream of or within, IMP PMID:10500098
- Tnfsf11 (tumor necrosis factor (ligand) superfamily, member 11): acts upstream of or within, TAS PMID:10687308
- Tox (thymocyte selection-associated high mobility group box): acts upstream of or within, IMP PMID:20818394
- Traf3ip2 (TRAF3 interacting protein 2): involved in, IMP PMID:22585710

GO term: lymph node development
The process whose specific outcome is the progression of lymph nodes over time, from their formation to the mature structure. A lymph node is a round, oval, or bean shaped structure localized in clusters along the lymphatic vessels, with a distinct internal structure including specialized vasculature and B- and T-zones for the activation of lymphocytes.
Identifier: GO:0048535
Parent terms: is a hematopoietic or lymphoid organ development
